Selenoamino Acid Metabolism
Rattus norvegicus, PathWhiz, Enrichment Map gene sets

Identifier: PW000007
Note: members projected from human orthologs

Genes (7):
- Slc39a8 (solute carrier family 39 member 8)
- Mettl6 (methyltransferase 6, tRNA N3-cytidine)
- Cbs (cystathionine beta synthase)
- Scly (selenocysteine lyase)
- Mat2a (methionine adenosyltransferase 2A)
- Ahcy (adenosylhomocysteinase)
- Cth (cystathionine gamma-lyase)
